Organism: Homo sapiens
Source: Enrichr library DGIdb Drug Targets 2024
Set type: protein targets of a drug or compound
Resource: https://dgidb.org/

Genes (10):
- AR (androgen receptor)
- ATAD5 (ATPase family AAA domain containing 5)
- ATXN2 (ataxin 2)
- BDNF (brain derived neurotrophic factor)
- CACNA1C (calcium voltage-gated channel subunit alpha1 C)
- CBX1 (chromobox 1)
- EHMT2 (euchromatic histone lysine methyltransferase 2)
- IL1B (interleukin 1 beta)
- MTOR (mechanistic target of rapamycin kinase)
- PRL (prolactin)

Gene set: NICARDIPINE
